Organism: Homo sapiens
Source: ChEA3, ARCHS4 co-expression library
Content: the 300 genes whose expression follows the factor's most closely across public RNA-seq samples

Co-expressed genes (300):
IL23A, HPRT1, GUSB, PTBP1, AIRE, ASCL1, PTBP1P, RUNX1, IFIT1, IFIT1B, TLR10, PTBP2, ADCY10, KLF15, PPID, NOX4, PIWIL3, GUSBP6, RXFP2, MYC, LRGUK, GUSBP8, IL1RAPL2, DAZ4, AIM2,
IFNG, IL36B, AAAS, YWHAZ, IL36A, IL36R, TACR3, CFTRP3, TIMD4, HMGB1P10, TGIF2LY, CATSPER4, HPRT1P2, IL18RAP, ATG16L1, TEX11, KLHL10, IL1R2, SLC26A5, CCDC39, ZPBP, RBMXP2, AKAP3, FHL5, AKNA,
CATSPER1, PRYP3, MYO1G, CSK, PIWIL1, RHOXF1, TMC8, RPS4Y2, MAGEA9B, IL2RB, ARHGEF1, SASH3, ITGAL, CYTH1, RASAL3, AURKC, CASP1, ARHGAP30, MBOAT1, FMNL1, CT55, ARHGAP45, WIPF1, CDY1, PRYP4,
CARD11, STK10, RAC2, XKRY, CDY2A, RTL4, CD7, CORO1A, ZAP70, H2BW1, TBL1YP1, PIK3CD, PHB1P11, IL18R1, HLA-A, FNBP1, SOHLH1, XKRYP7, TRAF6P1, SCN8A, NLRP1, BPY2, BPY2B, BPY2C, NFKB2,
CCDC88B, SCN1A, IKZF1, LCP1, SUN2, ETS1, MOB3A, RASSF5, LSP1, GRK2, KLF13, HLA-B, ATG7, CSMD1, HCLS1, CD247, TMC6, IL37, PSD4, TGIF2LX, GPSM3, IRAK4, OTOG, TNFRSF14, CD38,
CD37, LIMD2, PTPN6, RHOG, HMGB3P11, LAPTM5, ARHGAP4, CARMIL2, LCP2, WAS, NBEAL2, GMIP, ADGRE5, PPP1R16B, SH3BP1, SIPA1, ACAP1, TGFB1, HSPE1P27, DENND1C, PTK2B, TRAF1, EFHD2, CYP4F11, RASGRP2,
DOCK2, CCDC88C, TAP1, SHBG, PTPRQ, IL10RA, CD48, NCF1, MLLT6, TNFRSF1B, ACSF3, STAT6, PPP1R18, KLF2, NLRC5, RNF166, ABHD17A, TBC1D10C, LHCGR, P2RY8, MTHFD2P1, ITGB2, FAM78A, IL1RAP, RIN3,
NCF1B, BRD1, CD53, SEMA4D, PACS1, ADCY7, HVCN1, GRXCR1, MYD88, HLA-E, EVL, DNAH7, NLRC3, INPP5D, SCN3A, TBX21, KCNAB2, SFI1, TCF7, DEF6, RAPGEF1, SPTBN4, PIK3R5, PDGFA, PARVG,
BTN3A1, SMAP2, IL9RP3, SPN, FGD3, CD3E, NCF2, CYTH4, MYO9B, MAP4K1, MEI1, TNFAIP3, FCMR, IL16, TYK2, ADAM8, LY75, TAP2, ARRB2, PTPRC, P2RY10, CYTIP, JADE2, RASA3, PIWIL2,
DNAH1, PLCB2, TFEB, DMRT1, UBTFL9, ELF4, CATSPER2P1, ICAM3, IL21R, GRK6, PIK3C3, SIGIRR, BCDIN3D, PRF1, DOCK8, CYBA, APOL6, FGR, MYO1F, FBRS, CD6, TECTA, TPM3P1, IRF5, PIK3R1,
SLAMF1, LGALS9, TNIP1, UBALD2, PTPRCAP, EHD1, IL2RG, CRTC2, IL1RAPL1, ATP2A3, TAF7L, S1PR4, TCIRG1, MKNK2, APBB1IP, GPR132, IL4R, RPS6KA1, IFNWP4, ZBTB32, HLA-C, MSN, STAT5A, OAS2, NOP53,
NCKAP1L, FCER2, CCDC69, RFTN1, PNPLA1, EVI2B, FAM90A4P, ARHGAP15, ARHGAP25, GIMAP1-GIMAP5, IRF1, BCL2, GIMAP6, POLR3GP2, YWHAE, TRAF3IP3, PARP10, IRF4, GPR85, RGS14, SPOCK2, PSTPIP1, RD3, SBNO2, RCSD1

Transcription factor: RUNX3 (RUNX family transcription factor 3)
